Organism: Homo sapiens
Source: Harmonizome dataset GO Biological Process Annotations 2023
Set type: biological process
Association: gene-biological process associations from curated gene annotations
Measurement: association by literature curation

Genes (15):
ANLN, CDC14A, CDC14B, CDC14C, CDC23, CDCA5, KNTC1, MAD2L1BP, NPM2, PHB2, PPP1R9B, RGCC, SIRT2, UBE2C, ZW10

Gene list: regulation of exit from mitosis
Any process involved in the progression from anaphase/telophase to G1 that is associated with a conversion from high to low mitotic CDK activity. (Gene Ontology, GO_0007096)
Link: http://amigo.geneontology.org/amigo/term/GO_0007096
